Disease: Brain Contusion
Species: Rattus norvegicus
Database: Rat Genome Database disease ontology annotations
Description: A bruise of the brain from an impact of the skull.
Identifier: DOID:9005020
Synonyms: Brain Contusions; Cerebellar Contusion; Cerebellar Contusions; Cerebral Contusion; Cerebral Contusions; Contusio Cerebri
Parent terms: is a traumatic brain injury; is a Contusions
Evidence codes: IEP expression pattern; IMP mutant phenotype

Genes annotated directly (6):
- Casp8 (caspase 8): treatment, IEP PMID:28140659
- Pycard (PYD and CARD domain containing): treatment, IMP PMID:19401709
- Tnf (tumor necrosis factor): treatment, IEP PMID:31654641
- Il1b (interleukin 1 beta): treatment, IEP PMID:31654641
- Casp3 (caspase 3): treatment, IEP PMID:28140659
- C3 (complement C3): ameliorates, IMP PMID:31654641
